Organism: Homo sapiens
Source: TFLink, small- and large-scale evidence

Targets (1):
- CD69 (CD69 molecule)

Transcription factor: SLA2 (Src like adaptor 2)
